Disease: developmental and epileptic encephalopathy 14
Species: Caenorhabditis elegans
Database: Alliance of Genome Resources disease annotations
Description: A developmental and epileptic encephalopathy characterized by refractory focal seizures developing by 6 months of age and arrest of psychomotor development that has material basis in heterozygous mutation in the KCNT1 gene on chromosome 9q34.
Identifier: DOID:0080439
Synonyms: DEE14; early infantile epileptic encephalopathy 14; EIEE14; malignant migrating partial seizures of infancy; MMPSI
Parent terms: is a early infantile epileptic encephalopathy; is a autosomal dominant disease; is a developmental and epileptic encephalopathy
Evidence codes: IEA electronic annotation

Associated genes (1):
- slo-2 (RCK N-terminal domain-containing protein): implicated via orthology, IEA based on KCNT1 (Hsa), Kcnt1 (Mmu)
